# aspartic-type endopeptidase activity

Organism: Homo sapiens
Source: miEAA, miRPathDB GO Molecular function mature

microRNAs (2):
hsa-miR-5007-3p hsa-miR-138-5p
